Organism: Canis lupus familiaris
Source: Gene Ontology annotations
Aspect: cellular component
Evidence codes: IBA biological aspect of ancestor; IEA electronic annotation

Genes annotated directly (1):
- FLCN (folliculin): part of, IBA; IEA

Genes annotated directly: part of, IEA (5):
- FNIP1 (folliculin interacting protein 1)
- FNIP2 (folliculin interacting protein 2)
- RRAGA (Ras related GTP binding A)
- RRAGC (Ras related GTP binding C)
- SLC38A9 (solute carrier family 38 member 9)

GO term: FNIP-folliculin RagC/D GAP
A heterodimeric complex that functions as a GTPase-Activating Protein (GAP) Complex for members of the Rag family of GTPases. In the budding yeast, this complex contains Lst4 and Lst7, while the orthologous mammalian complex contains follicular (FLCN) and either follicular interacting protein 1 (FNIP1) or FNIP2.
Identifier: GO:1990877
Synonyms: BFC complex; FLCN-FNIP1 complex; FLCN-FNIP2 complex; FNIP-Folliculin RagC/D GAP complex; Lst4-Lst7 complex
Parent terms: is a GTPase activator complex
